# L 374087

Organism: Homo sapiens
Source: Probes & Drugs

Targets (4):
- F2 (coagulation factor II, thrombin): biochemical pActivity 9.3
- PRSS2 (serine protease 2): biochemical pActivity 5.5
- PRSS3 (serine protease 3): biochemical pActivity 5.5
- PRSS1 (serine protease 1): biochemical pActivity 5.5
